GO term: spindle pole centrosome
Species: Dictyostelium discoideum
Database: Gene Ontology annotations
Description: A centrosome from which one pole of a mitotic or meiotic spindle is organized.
Identifier: GO:0031616
Parent terms: is a centrosome; part of spindle pole
Aspect: cellular component
Evidence codes: IDA direct assay

Genes annotated directly (2):
- cycB (G2/M-specific cyclinB): located in, IDA (existence overlaps mitotic anaphase) PMID:39329697
- kif12 (kinesin family member 12): colocalizes with, IDA PMID:15546981
